Organism: Caenorhabditis elegans
Source: Alliance of Genome Resources disease annotations
Evidence codes: IEA electronic annotation

Associated genes (1):
- bcl-11 (C2H2-type domain-containing protein): implicated via orthology, IEA based on BCL11B (Hsa)

Disease: immunodeficiency 49
A T cell deficiency characterized by T cell lymphopenia, low T-cell receptor excision circles, impaired T-cell proliferative responses, dysmorphic facial features, hypotonia and severe global developmental delay that has material basis in heterozygous mutation in the BCL11B gene on chromosome 14q32.2.
Identifier: DOID:0111979
Synonyms: IMD49; SCID, T CELL-NEGATIVE, B CELL-POSITIVE, NK CELL-POSITIVE, WITH INTELLECTUAL DISABILITY, SPASTICITY, AND CRANIOFACIAL ABNORMALITIES; severe combined immunodeficiency 49; severe combined immunodeficiency, T-cell-negative, B-cell-positive, NK-cell-positive, with intellectual disability, spasticity, and craniofacial abnormalities
Parent terms: is a autosomal dominant disease; is a T cell deficiency; is a severe combined immunodeficiency
